Organism: Homo sapiens
Source: miEAA, miRTarBase mature

microRNAs (1):
- hsa-miR-335-5p

microRNA set: GAL3ST4
